Organism: Homo sapiens
Source: Orphanet rare diseases and associated genes

Associated genes (1):
- FKTN (fukutin): disease-causing germline mutation(s), PMID:20301385

Disease: Congenital muscular dystrophy, Fukuyama type
A rare congenital progressive muscular dystrophy often characterized by brain malformation (cobblestone lissencephaly), dystrophic changes in skeletal muscle, severe intellectual deficit, epilepsy and motor impairment.
Identifier: ORPHA:272
Parent terms: is a Congenital muscular alpha-dystroglycanopathy with brain and eye anomalies; is a Congenital disorder of glycosylation with developmental anomaly; is a Disorder of O-mannosylglycan synthesis; is a Congenital disorder of glycosylation with epilepsy as a major feature; is a Qualitative or quantitative defects of fukutin; is a Syndromic genetic disorder with strabismus; is a Metabolic disease with cataract; is a Rare disease with glaucoma as a major feature; is a Syndromic disorder with strabismus
